Relations of Homo sapiens SLC32A1 in curated interaction databases, through Pathway Commons

SLC32A1 interacts with AXDND1 (BioGRID) [PMID 33961781]; CST1 (IntAct/BioGRID) [PMID 28514442]; DNAJC5 (IntAct/BioGRID) [PMID 29997244]; F2RL1 (IntAct/BioGRID) [PMID 28298427]; JUN (IntAct) [PMID 25609649]; KIF23 (BioGRID) [PMID 31586073]; NPLOC4 (BioGRID) [PMID 33961781]; RNF181 (IntAct/BioGRID) [PMID 28514442, 33961781].